familial partial lipodystrophy
Drosophila melanogaster, Alliance of Genome Resources disease annotations

A partial lipodystrophy characterized by abnormal subcutaneous adipose tissue distribution beginning in late childhood or early adult life.

Identifier: DOID:0050440
Synonyms: familial partial lipodystrophies; Koberling Dunnigan Syndrome; reverse partial lipodystrophies; reverse partial lipodystrophy
Parent terms: is a partial lipodystrophy
Child terms with annotated genes: familial partial lipodystrophy type 2 (2); familial partial lipodystrophy type 5 (2); familial partial lipodystrophy type 4 (1); familial partial lipodystrophy type 6 (1); familial partial lipodystrophy type 1 (1)
Evidence codes: IEA electronic annotation

Associated genes (7):
- ste24a (prenyl protease type I): implicated via orthology, IEA based on Zmpste24 (Mmu)
- LamC (Lamin C): implicated via orthology, IEA based on LMNA (Hsa), Lmna (Mmu)
- Lam (Lamin): implicated via orthology, IEA based on LMNA (Hsa), Lmna (Mmu)
- Octalpha2R (alpha2-adrenergic-like octopamine receptor): implicated via orthology, IEA based on ADRA2A (Hsa)
- CG7573 (uncharacterized protein): implicated via orthology, IEA based on Zmpste24 (Mmu)
- ste24b (ste24b prenyl protease type I): implicated via orthology, IEA based on Zmpste24 (Mmu)
- ste24c (ste24c prenyl protease type I): implicated via orthology, IEA based on Zmpste24 (Mmu)

Further genes annotated to more specific terms (5):
Lsd-2 N Hsl Drep1 Drep3
